Organism: Homo sapiens
Source: miEAA, GO Annotations indirect mature

microRNAs (99):
hsa-let-7b-5p, hsa-miR-106b-5p, hsa-miR-122-5p, hsa-miR-1227-3p, hsa-miR-1236-3p, hsa-miR-1245a, hsa-miR-1267, hsa-miR-1307-3p, hsa-miR-130b-3p, hsa-miR-143-5p, hsa-miR-155-5p, hsa-miR-17-5p, hsa-miR-181a-5p, hsa-miR-193b-3p, hsa-miR-19b-3p, hsa-miR-20a-5p, hsa-miR-20b-5p, hsa-miR-21-5p, hsa-miR-30a-5p, hsa-miR-30b-5p, hsa-miR-30c-5p, hsa-miR-30d-5p, hsa-miR-30e-5p, hsa-miR-3135b, hsa-miR-3140-5p,
hsa-miR-3194-3p, hsa-miR-339-5p, hsa-miR-3616-5p, hsa-miR-3650, hsa-miR-3652, hsa-miR-3663-5p, hsa-miR-367-5p, hsa-miR-3686, hsa-miR-3689a-5p, hsa-miR-3689b-5p, hsa-miR-3689d, hsa-miR-3689e, hsa-miR-3689f, hsa-miR-3714, hsa-miR-371a-5p, hsa-miR-371b-5p, hsa-miR-372-5p, hsa-miR-373-5p, hsa-miR-4252, hsa-miR-432-5p, hsa-miR-4423-5p, hsa-miR-4430, hsa-miR-4438, hsa-miR-4463, hsa-miR-4494,
hsa-miR-4501, hsa-miR-455-5p, hsa-miR-4638-5p, hsa-miR-4660, hsa-miR-4666a-5p, hsa-miR-4695-3p, hsa-miR-4701-5p, hsa-miR-4708-3p, hsa-miR-4715-3p, hsa-miR-4720-3p, hsa-miR-4735-5p, hsa-miR-4775, hsa-miR-4794, hsa-miR-4795-5p, hsa-miR-4804-3p, hsa-miR-5004-3p, hsa-miR-500b-3p, hsa-miR-504-3p, hsa-miR-5089-5p, hsa-miR-511-3p, hsa-miR-519d-3p, hsa-miR-5586-3p, hsa-miR-5691, hsa-miR-5698, hsa-miR-573,
hsa-miR-578, hsa-miR-590-3p, hsa-miR-6128, hsa-miR-6131, hsa-miR-616-5p, hsa-miR-619-5p, hsa-miR-645, hsa-miR-6499-3p, hsa-miR-6501-5p, hsa-miR-6504-3p, hsa-miR-6506-5p, hsa-miR-664a-5p, hsa-miR-670-5p, hsa-miR-6805-3p, hsa-miR-6843-3p, hsa-miR-6848-3p, hsa-miR-6871-5p, hsa-miR-6885-3p, hsa-miR-7151-3p, hsa-miR-744-3p, hsa-miR-8076, hsa-miR-8079, hsa-miR-892b, hsa-miR-93-5p

microRNA set: 2-acylglycerol O-acyltransferase activity (GO:0003846)
